Organism: Drosophila melanogaster
Source: Gene Ontology annotations
Aspect: molecular function
Evidence codes: IBA biological aspect of ancestor; IDA direct assay

Genes annotated directly (3):
- CG8209 (uncharacterized protein): enables, IBA
- LUBEL (Linear Ubiquitin E3 ligase): enables, IDA PMID:27702987; IBA
- morgue (modifier of rpr and grim, ubiquitously expressed): enables, IDA PMID:24098672

GO term: K48-linked polyubiquitin modification-dependent protein binding
Binding to a protein upon poly-ubiquitination formed by linkages between lysine residues at position 48 in the target protein.
Identifier: GO:0036435
Parent terms: is a polyubiquitin modification-dependent protein binding
